Relations of Homo sapiens ADAM29 in curated interaction databases, through Pathway Commons

ADAM29 interacts with PPID (BioGRID) [PMID 33961781].